protein deglycosylation
Arabidopsis thaliana, Gene Ontology annotations

The removal of sugar residues from a glycosylated protein.

Identifier: GO:0006517
Synonyms: glycoprotein deglycosylation
Parent terms: is a glycoprotein metabolic process; is a protein modification process
Child terms with annotated genes: protein demannosylation (2)
Aspect: biological process
Evidence codes: IGI genetic interaction

Genes annotated directly (2):
- ENGase85B (Glycosyl hydrolase family 85): acts upstream of or within, IGI with ENGase85A PMID:21597164
- ENGase85A (Glycosyl hydrolase family 85): acts upstream of or within, IGI with ENGase85B PMID:21597164

Further genes annotated to more specific terms (2):
AT1G27520, AT5G43710
